Organism: Homo sapiens
Source: Human Phenotype Ontology gene annotations

Genes with this phenotype in their diseases (1):
- FLI1 (Fli-1 proto-oncogene, ETS transcription factor): Peripheral primitive neuroectodermal tumor (ORPHA:370348, very rare)

Phenotype: Neoplasm of the scrotum
A tumor (abnormal growth of tissue) of the scrotum.
Identifier: HP:0100849
Synonyms: Neoplasia of the scrotum; Scrotum tumor; Scrotum tumour
Parent terms: is a Abnormal scrotum morphology; is a Neoplasm of the male external genitalia
